Organism: Homo sapiens
Source: Harmonizome dataset GeneSigDB Published Gene Signatures
Set type: PubMedID
Association: gene-PubMedID associations by PubMedID of publication reporting gene signature
Measurement: association by data aggregation

Genes (181):
AARS1, ABHD5, ACOT13, ADGRG1, AFF1, AHSA1, AICDA, ANKRD12, ANXA2, ANXA2P2, AP1G1, ARB2A, BBX, BCL2, BRINP3, BUB1, BUB1B, BYSL, C1orf35, CBX7, CCDC25, CCNA2, CCNB1, CCNB2, CCT3,
CCT7, CD302, CDKN3, CDT1, CEACAM7, CEP68, CFAP20, CHAC1, CIAO2B, CIAPIN1, CKMT1A, COG4, COG8, CPT1A, CREBL2, CRIM1, CRYBG2, CTTN, CXCL8, DBNDD1, DDX39A, DEF8, DHCR7, DHFR, DLGAP4,
DLGAP5, EDEM2, EFCAB14, EIF4EBP1, EMC8, EMC9, ERO1A, ESRP2, EXO1, FA2H, FAM117A, FAM13B, FAM8A1, FAXDC2, FLAD1, FRZB, GALK2, GAPDH, GFPT1, GIPC1, GPRASP1, GRB7, GRID2, H2AZ1, H2AZ2,
HEATR3, HLCS, HRAS, HSBP1, HSP90AA1, ITGB6, JADE2, JAK1, JPT1, KCTD12, KIF20A, KMT5A, KPNA1, MACF1, MAP1LC3B2, MARCHF8, MARS1, MCM4, MEF2C, MELK, MIR1227, MIR568, MMP15, MOGS, MRPL17,
MTCH2, MVD, MYCBP2, N4BP2L1, NCAPG, NEK2, NOL3, NQO1, NUDT21, NUP93, NUSAP1, PCM1, PDHA1, PDXK, PEX13, PFDN2, PFKP, PGK1, PIEZO1, PPFIA1, PPME1, PPP3CB, PRCP, PSMB5, PTK6,
PVR, PWP2, RAD51, RESF1, RETREG2, RFC2, RGS5, RNASEH1, RPP25, RRM2, RSBN1, RUSC1, SERINC4, SETBP1, SFN, SIK3, SLC25A12, SLC26A6, SMARCA2, SNRPA1, SOX2, SPARCL1, SPRR1A, SPRR3, SQLE,
SRD5A1, STAT5B, SURF2, SYNRG, TALDO1, TASOR, TEAD4, TESK1, TFPT, THUMPD1, TIMM17A, TMEM132A, TMEM208, TMSB10, TMX4, TNKS, TRADD, TTC28, TUBB3, TUBB4A, TUBB4B, UBE2A, UCK2, UFD1, ULBP2,
ZBTB20, ZDHHC17, ZNF136, ZNF266, ZNF395, ZP2

Set: 20368555-TS-2
Study: PMID:20368555
Link: http://genesigdb.org/genesigdb/signaturedetail.jsp?signatureId=20368555-TS-2
